# Prostate Male 40-49

Organism: Homo sapiens
Source: Enrichr library GTEx Tissues V8 2023
Set type: genes expressed above or below average in a tissue or tissue sample
Resource: https://gtexportal.org/home/

Up-regulated or higher (100):
ALDH1A3 AMD1 ANO7 ARHGEF38 BMPR1B CDH26 CDYL2 CENPN CFAP69 CHRNA2 CPA6 CPAMD8 CPLX3 CPNE4 CREB3L4 CST4 CYP4F8 DMXL1 EBF4 EDDM3A ELK4 ENPP3 EVX1 FOLH1 FOXA1
GATA2 GCNT2 GLIS1 GRXCR1 HOXA13 HOXB13 ISL1 KCNH6 KLK2 KLK3 KLK4 LMAN1L MESP1 MLPH MON1B MSMB NEDD4L NEFH NKX3-1 NPY NR2E3 NTF4 OR2A4 OR2T35 OR51C1
OR51E2 PAGE4 PAK1IP1 PATE1 PATE2 PATE3 PATE4 PDE11A PLPP5 POTEG POTEH POTEM PRAC1 PRAC2 PRIM2 RDH11 RFPL2 RLN1 RPS4Y2 SCUBE2 SEMG1 SEMG2 SERPINB11 SHROOM1 SLC16A8
SLC30A4 SLC45A3 SOCS2 SORD SP8 SPDEF SRD5A2 STEAP2 STYK1 TBC1D8 TBX3 TGM4 TMEM141 TMPRSS2 TRPM8 TRPV6 TTC6 UPK3A USP43 XKR5 ZNF350 ZNF613 ZNF761 ZNF827 ZNF888
